Organism: Mus musculus
Source: Gene Ontology annotations
Aspect: biological process
Evidence codes: EXP inferred from experiment; IDA direct assay; IEP expression pattern; IMP mutant phenotype; ISO sequence orthology

Genes annotated directly (4):
- Flot2 (flotillin 2): involved in, IDA (occurs in glutamatergic synapse; occurs in hippocampal formation) PMID:27993509; IMP (occurs in glutamatergic synapse; occurs in hippocampal formation) PMID:27993509
- Kif1a (kinesin family member 1A): involved in, ISO
- Kif3a (kinesin family member 3A): involved in, EXP (occurs in hippocampal formation) PMID:26335646; IDA (occurs in hippocampal formation) PMID:26335646; IEP (occurs in hippocampal formation) PMID:26335646; IMP (occurs in hippocampal formation) PMID:26335646
- Rab17 (RAB17, member RAS oncogene family): involved in, IDA (occurs in glutamatergic synapse; occurs in hippocampal formation) PMID:24895134; IMP (occurs in glutamatergic synapse; occurs in hippocampal formation) PMID:24895134

Further genes annotated to more specific terms (10):
- Kif17 (kinesin family member 17)
- Kif3b (kinesin family member 3B)
- Kif5a (kinesin family member 5A)
- Kif5b (kinesin family member 5B)
- Kif5c (kinesin family member 5C)
- Kifap3 (kinesin-associated protein 3)
- Kifc2 (kinesin family member C2)
- Septin9 (septin 9)
- Stau1 (staufen double-stranded RNA binding protein 1)
- Stau2 (staufen double-stranded RNA binding protein 2)

GO term: anterograde dendritic transport
The directed movement of organelles or molecules along microtubules from the cell body toward the postsynapse in dendrites.
Identifier: GO:0098937
Parent terms: is a dendritic transport
Child terms with annotated genes: anterograde dendritic transport of messenger ribonucleoprotein complex (3); anterograde dendritic transport of neurotransmitter receptor complex (9)
